Organism: Rattus norvegicus
Source: NCI-Nature Pathway Interaction Database, Enrichment Map gene sets
Note: members projected from human orthologs

Genes (76):
- Afp (alpha-fetoprotein)
- Akt1 (AKT serine/threonine kinase 1)
- Bax (BCL2 associated X, apoptosis regulator)
- Bglap (bone gamma-carboxyglutamate protein)
- Cdk5 (cyclin-dependent kinase 5)
- Cdk5r1 (cyclin-dependent kinase 5 regulatory subunit 1)
- Cdkn1a (cyclin-dependent kinase inhibitor 1A)
- Cga (glycoprotein hormones, alpha polypeptide)
- Creb1 (cAMP responsive element binding protein 1)
- Crebbp (CREB binding lysine acetyltransferase)
- Csf2 (colony stimulating factor 2)
- Csn2 (casein beta)
- Egr1 (early growth response 1)
- Fgg (fibrinogen gamma chain)
- Fkbp4 (FKBP prolyl isomerase 4)
- Fkbp5 (FKBP prolyl isomerase 5)
- Fos (Fos proto-oncogene, AP-1 transcription factor subunit)
- Gata3 (GATA binding protein 3)
- Gsk3b (glycogen synthase kinase 3 beta)
- Hdac1 (histone deacetylase 1)
- Hdac2 (histone deacetylase 2)
- Hsp90aa1 (heat shock protein 90 alpha family class A member 1)
- Icam1 (intercellular adhesion molecule 1)
- Ifng (interferon gamma)
- Il13 (interleukin 13)
- Il2 (interleukin 2)
- Il4 (interleukin 4)
- Il5 (interleukin 5)
- Il6 (interleukin 6)
- Irf1 (interferon regulatory factor 1)
- Jun (Jun proto-oncogene, AP-1 transcription factor subunit)
- Kmt5b (lysine methyltransferase 5B)
- Krt14 (keratin 14)
- Krt17 (keratin 17)
- Mapk1 (mitogen activated protein kinase 1)
- Mapk10 (mitogen activated protein kinase 10)
- Mapk11 (mitogen-activated protein kinase 11)
- Mapk14 (mitogen activated protein kinase 14)
- Mapk3 (mitogen activated protein kinase 3)
- Mapk8 (mitogen-activated protein kinase 8)
- Mapk9 (mitogen-activated protein kinase 9)
- Mdm2 (MDM2 proto-oncogene)
- Mmp1 (matrix metallopeptidase 1)
- Ncoa1 (nuclear receptor coactivator 1)
- Ncoa2 (nuclear receptor coactivator 2)
- Nfkb1 (nuclear factor kappa B subunit 1)
- Nr1i3 (nuclear receptor subfamily 1, group I, member 3)
- Nr3c1 (nuclear receptor subfamily 3, group C, member 1)
- Nr4a1 (nuclear receptor subfamily 4, group A, member 1)
- Pbx1 (PBX homeobox 1)
- Pck2 (phosphoenolpyruvate carboxykinase 2 (mitochondrial))
- Pomc (proopiomelanocortin)
- Pou1f1 (POU class 1 homeobox 1)
- Pou2f1 (POU class 2 homeobox 1)
- Ppp5c (protein phosphatase 5, catalytic subunit)
- Prkaca (protein kinase cAMP-activated catalytic subunit alpha)
- Prkacb (protein kinase cAMP-activated catalytic subunit beta)
- Prl (prolactin)
- Rela (RELA proto-oncogene, NF-kB subunit)
- Sele (selectin E)
- Sfn (stratifin)
- Sgk1 (serum/glucocorticoid regulated kinase 1)
- Smarca4 (SWI/SNF related BAF chromatin remodeling complex subunit ATPase 4)
- Smarcc1 (SWI/SNF related BAF chromatin remodeling complex subunit C1)
- Smarcc2 (SWI/SNF related BAF chromatin remodeling complex subunit C2)
- Smarcd1 (SWI/SNF related BAF chromatin remodeling complex subunit D1)
- Spi1 (Spi-1 proto-oncogene)
- Stat1 (signal transducer and activator of transcription 1)
- Stat5a (signal transducer and activator of transcription 5A)
- Stat5b (signal transducer and activator of transcription 5B)
- Sumo2 (small ubiquitin-like modifier 2)
- Tbp (TATA box binding protein)
- Tbx21 (T-box transcription factor 21)
- Tp53 (tumor protein p53)
- Tsg101 (tumor susceptibility 101)
- Ywhah (tyrosine 3-monooxygenase/tryptophan 5-monooxygenase activation protein, eta)

Pathway: Glucocorticoid receptor regulatory network
